Organism: Homo sapiens
Source: Harmonizome dataset Pathway Commons Protein-Protein Interactions
Set type: interacting protein
Association: protein-protein associations from low-throughput or high-throughput protein-protein interaction data
Measurement: association by data aggregation

Genes (4):
CREB3, HNF1A, HNF4A, ONECUT1

Set: TM4SF4
transmembrane 4 L six family member 4. The protein encoded by this gene is a member of the transmembrane 4 superfamily, also known as the tetraspanin family. Most of these members are cell-surface proteins that are characterized by the presence of four hydrophobic domains. The proteins mediate signal transduction events that play a role in the regulation of cell development, activation, growth and motility. This encoded protein is a cell surface glycoprotein that can regulate cell proliferation.[provided by RefSeq, Mar 2011] (NCBI Entrez Gene Database, 7104)
Link: http://www.ncbi.nlm.nih.gov/gene/7104
